# estradiol 17-beta-dehydrogenase [NAD(P)+] activity

Organism: Macaca mulatta
Source: Gene Ontology annotations
Aspect: molecular function
Evidence codes: IBA biological aspect of ancestor; IEA electronic annotation

Catalysis of the reaction: estradiol-17-beta + NAD(P)+ = estrone + NAD(P)H + H+. The activity can use NAD+ or NADP+ as the acceptor.

Genes annotated directly (1):
- HSD17B8 (hydroxysteroid 17-beta dehydrogenase 8): enables, IEA; IBA

Genes annotated directly: enables, IEA (14):
- LOC711440 (aldo-keto reductase family 1 member C3)
- AKR1C1 (aldo-keto reductase family 1, member C1 (dihydrodiol dehydrogenase 1; 20-alpha (3-alpha)-hydroxysteroid dehydrogenase))
- HSD17B6 (hydroxysteroid 17-beta dehydrogenase 6)
- LOC722496 (aldo-keto reductase family 1 member C8)
- RDH8 (retinol dehydrogenase 8)
- HSD17B11 (hydroxysteroid 17-beta dehydrogenase 11)
- HSD17B7 (hydroxysteroid 17-beta dehydrogenase 7)
- AKR1D1 (aldo-keto reductase family 1 member D1)
- HSD17B4 (hydroxysteroid 17-beta dehydrogenase 4)
- HSD17B13 (hydroxysteroid 17-beta dehydrogenase 13)
- DHRS11 (dehydrogenase/reductase 11)
- HSD17B12 (hydroxysteroid 17-beta dehydrogenase 12)
- HSD17B3 (hydroxysteroid 17-beta dehydrogenase 3)
- AKR1C2 (aldo-keto reductase family 1, member C2)

Genes annotated directly: enables, IBA; IEA (4):
HSD17B2 HSD17B1 LOC720399 HSD17B10

Identifier: GO:0004303
Parent terms: is a steroid dehydrogenase activity, acting on the CH-OH group of donors, NAD or NADP as acceptor
